# Aagenaes syndrome

Organism: Homo sapiens
Source: Rat Genome Database disease ontology annotations
Evidence codes: IAGP association of genotype and phenotype

A syndrome that is characterized by congenital hypoplasia of lymph vessels, which causes lymphedema of the legs and recurrent cholestasis in infancy, and slow progress to hepatic cirrhosis and giant cell hepatitis with fibrosis of the portal tracts.

Genes annotated directly (1):
- UNC45A (unc-45 myosin chaperone A): IAGP from ClinVar PMID:25741868

Identifier: DOID:6691
Synonyms: CHLS; cholestasis-edema syndrome, Norwegian type; Cholestasis lymphedema syndrome; LCS; LCS1
Parent terms: is a cholestasis; is a syndrome; is a lymphedema
